Neurofascin interactions
Homo sapiens, miEAA, miRPathDB Reactome mature

microRNAs (4):
hsa-miR-6732-5p, hsa-miR-6752-5p, hsa-miR-6842-5p, hsa-miR-7110-5p
